GO term: phosphatidylinositol metabolic process
Species: Nakaseomyces glabratus CBS 138
Database: Gene Ontology annotations
Description: The chemical reactions and pathways involving phosphatidylinositol, any glycophospholipid in which a sn-glycerol 3-phosphate residue is esterified to the 1-hydroxyl group of 1D-myo-inositol.
Identifier: GO:0046488
Synonyms: phosphatidylinositol metabolism; phosphoinositide metabolic process; phosphoinositide metabolism; PtdIns metabolic process; PtdIns metabolism
Parent terms: is a glycerophospholipid metabolic process
Child terms with annotated genes: phosphatidylinositol dephosphorylation (1)
Aspect: biological process
Evidence codes: IEA electronic annotation

Genes annotated directly: acts upstream of or within, IEA (4):
CAGL0F05335g, CAGL0K10384g, CAGL0L03135g, INP53

Further genes annotated to more specific terms (1):
CAGL0D02464g
